Organism: Homo sapiens
Source: miEAA, miRPathDB GO Biological process mature

microRNAs (38):
hsa-let-7c-5p, hsa-miR-1-3p, hsa-miR-106a-5p, hsa-miR-1255a, hsa-miR-1255b-5p, hsa-miR-125a-5p, hsa-miR-125b-5p, hsa-miR-126-3p, hsa-miR-130a-3p, hsa-miR-132-3p, hsa-miR-133b, hsa-miR-135a-5p, hsa-miR-140-5p, hsa-miR-143-3p, hsa-miR-145-5p, hsa-miR-146a-5p, hsa-miR-146b-5p, hsa-miR-152-3p, hsa-miR-155-5p, hsa-miR-17-5p, hsa-miR-199a-3p, hsa-miR-19a-3p, hsa-miR-203a-3p, hsa-miR-204-5p, hsa-miR-218-5p,
hsa-miR-223-3p, hsa-miR-26a-5p, hsa-miR-29a-3p, hsa-miR-29b-3p, hsa-miR-29c-3p, hsa-miR-34a-5p, hsa-miR-451a, hsa-miR-491-5p, hsa-miR-524-5p, hsa-miR-625-3p, hsa-miR-892b, hsa-miR-9-5p, hsa-miR-98-5p

microRNA set: positive regulation of smooth muscle cell proliferation
